# GO0035861 site of double strand break

Organism: Homo sapiens
Source: miEAA, miRWalk GO mature

microRNAs (11):
- hsa-miR-100-5p
- hsa-miR-1296-5p
- hsa-miR-1301-3p
- hsa-miR-196a-5p
- hsa-miR-222-3p
- hsa-miR-26b-5p
- hsa-miR-296-3p
- hsa-miR-361-3p
- hsa-miR-361-5p
- hsa-miR-92b-3p
- hsa-miR-935
